Lymph vessel cell, Stomach, Gastric Cancer
Homo sapiens, CellMarker 2.0

Cell Ontology: CL:0019017
Papers: Immune Landscape of Gastric Carcinoma Tumor Microenvironment Identifies a Peritoneal Relapse Relevant Immune Signature. Frontiers in immunology 2021 (PMID 34054812)
Tissue: Stomach
Condition: Gastric Cancer

Marker genes (2):
- PDPN (podoplanin): experiment (PMID 34054812)
- VEGFC (vascular endothelial growth factor C): experiment (PMID 34054812)
